# phosphatidylinositol metabolic process (GO:0046488)

Organism: Danio rerio
Source: FishEnrichr library GO Biological Process 2018
Set type: genes annotated to a Gene Ontology biological process

Genes (51):
- cdipt (CDP-diacylglycerol--inositol 3-phosphatidyltransferase (phosphatidylinositol synthase))
- cisha (cytokine inducible SH2 containing protein a)
- cishb (cytokine inducible SH2 containing protein b)
- efr3bb (EFR3 homolog Bb (S. cerevisiae))
- hycc1 (hyccin PI4KA lipid kinase complex subunit 1)
- inpp5b (inositol polyphosphate-5-phosphatase B)
- inpp5f (inositol polyphosphate-5-phosphatase F)
- inpp5jb (inositol polyphosphate-5-phosphatase Jb)
- inpp5ka (inositol polyphosphate-5-phosphatase Ka)
- inpp5kb (inositol polyphosphate-5-phosphatase Kb)
- lclat1 (lysocardiolipin acyltransferase 1)
- mtmr2 (myotubularin related protein 2)
- ocrl (OCRL inositol polyphosphate-5-phosphatase)
- pgap1 (post-GPI attachment to proteins inositol deacylase 1)
- pgap3 (post-GPI attachment to proteins phospholipase 3)
- pi4k2a (phosphatidylinositol 4-kinase type 2 alpha)
- pi4k2b (phosphatidylinositol 4-kinase type 2 beta)
- pi4kaa (phosphatidylinositol 4-kinase, catalytic, alpha a)
- pi4kab (phosphatidylinositol 4-kinase, catalytic, alpha b)
- pi4kb (phosphatidylinositol 4-kinase, catalytic, beta)
- pik3c2a (phosphatidylinositol-4-phosphate 3-kinase, catalytic subunit type 2 alpha)
- pik3c2b (phosphatidylinositol-4-phosphate 3-kinase, catalytic subunit type 2 beta)
- pik3c2g (phosphatidylinositol-4-phosphate 3-kinase catalytic subunit type 2 gamma)
- pik3c3 (phosphatidylinositol 3-kinase, catalytic subunit type 3)
- pik3ca (phosphatidylinositol-4,5-bisphosphate 3-kinase, catalytic subunit alpha)
- pik3cb (phosphatidylinositol-4,5-bisphosphate 3-kinase, catalytic subunit beta)
- pik3cd (phosphatidylinositol-4,5-bisphosphate 3-kinase, catalytic subunit delta)
- pik3cg (phosphatidylinositol-4,5-bisphosphate 3-kinase, catalytic subunit gamma)
- pik3r1 (phosphoinositide-3-kinase, regulatory subunit 1 (alpha))
- pik3r2 (phosphoinositide-3-kinase, regulatory subunit 2 (beta))
- pik3r3a (phosphoinositide-3-kinase, regulatory subunit 3a (gamma))
- pik3r3b (phosphoinositide-3-kinase, regulatory subunit 3b (gamma))
- ptena (phosphatase and tensin homolog A)
- ptenb (phosphatase and tensin homolog B)
- sacm1la (SAC1 like phosphatidylinositide phosphatase a)
- sacm1lb (SAC1 like phosphatidylinositide phosphatase b)
- si:ch211-25d12
- si:rp71-17i16
- socs1a (suppressor of cytokine signaling 1a)
- socs2 (suppressor of cytokine signaling 2)
- socs3a (suppressor of cytokine signaling 3a)
- socs4 (suppressor of cytokine signaling 4)
- socs6a (suppressor of cytokine signaling 6a)
- socs6b (suppressor of cytokine signaling 6b)
- socs7 (suppressor of cytokine signaling 7)
- synj1 (synaptojanin 1)
- tpte (transmembrane phosphatase with tensin homology)
- ttc7a (tetratricopeptide repeat domain 7A)
- ttc7b (tetratricopeptide repeat domain 7B)
- vac14 (vac14 homolog (S. cerevisiae))
- zgc:158659 (zgc:158659)
